Organism: Homo sapiens
Source: Harmonizome
Sets of proteins targeted by drugs by manual literature curation

## Aflibercept
Genes: PGF, VEGFA, VEGFB

## Amonafide
Genes: TOP2A, TOP2B

## Methylphosphinic Acid
Genes: ACHE, BCHE

## 2-(4-CHLORO-PHENYLAMINO)-NICOTINIC ACID
Genes: NMRAL1

## 1-benzylimidazole
Genes: QPCT

## CNTO 1275
Genes: IL12B

## BIPHENYL-4-YL-ACETALDEHYDE
Genes: CTSL

## Edetic Acid
Genes: ADA, CYP19A1, PON3

## O-Acetylserine
Genes: PTGS1

## Clofarabine
Genes: ABCG2, DCK, POLA1, RRM1

## CP-271485
Genes: MMP12

## U-Pi-a-Pi
Genes: RNASE1

## ISIS 113715
Genes: PTPN1

## S-Octylglutathione
Genes: GSTM4

## 1-(HYDROXYMETHYLENEAMINO)-8-HYDROXY-OCTANE
Genes: F2

## Dihydrotestosterone
Genes: AR, CYP11A1, CYP17A1, CYP19A1, HSD17B1, SHBG

## Remikiren
A N-acyl-amino acid that has formula C33H50N4O6S. (Chemical Entities of Biological Interest Ontology, CHEBI_8803)
Genes: REN

## LGD2941
Genes: AR

## Prasugrel
Genes: CES2, CYP2B6, P2RY12

## Propidium
A phenanthridine that has formula C27H34N4. (Chemical Entities of Biological Interest Ontology, CHEBI_51246)
Genes: ACHE

## Alclometasone
A prednisolone compound having an alpha-chloro substituent at the 7-position and an alpha-methyl substituent at the 16-position. (Chemical Entities of Biological Interest Ontology, CHEBI_53776)
Genes: CYP3A4, NR3C1, SERPINA6

## Prednisone
A synthetic glucocorticoid drug that is particularly effective as an immunosuppressant, and affects virtually all of the immune system. Prednisone is a prodrug that is converted by the liver into prednisolone (a beta-hydroxy group instead of the oxo group at position 11), which is the active drug and also a steroid. (Chemical Entities of Biological Interest Ontology, CHEBI_8382)
Genes: ABCB1, ALB, CYP2C19, HSD11B1, NR3C1, SLCO1A2

## 2-Ethoxyethanol
Genes: ADH1C

## Deamido-Nad+
A nicotinic acid dinucleotide that has formula C21H27N6O15P2. (Chemical Entities of Biological Interest Ontology, CHEBI_18304)
Genes: NMNAT1, NMNAT3

## 2-HYDROXY-3,5-DIIODOBENZOIC ACID
Genes: AKR1C1, EDNRA, TTR

## Sertaconazole
Genes: CYP51A1

## 4-Androstenedione
Genes: AKR1C3, HSD17B1, HSD3B1

## Beta-Hydroxyasparagine
Genes: MASP2

## Enprofylline
Xanthine bearing a propyl substituent at position 3. A bronchodilator, it is used for the symptomatic treatment of asthma and chronic obstructive pulmonary disease, and in the management of cerebrovascular insufficiency, sickle cell disease, and diabetic neuropathy. (Chemical Entities of Biological Interest Ontology, CHEBI_126237)
Genes: ADORA1, ADORA2A, ADORA2B, ADORA3, PDE4A, PDE4B

## (3-Carboxy-2-(R)-Hydroxy-Propyl)-Trimethyl-Ammonium
Genes: CRAT, CROT


Collection: DrugBank Drug Targets
